maturation of LSU-rRNA from tricistronic rRNA transcript (SSU-rRNA, 5.8S rRNA, LSU-rRNA) (GO:0000463)
Drosophila melanogaster, FlyEnrichr library GO Biological Process 2018

Set type: genes annotated to a Gene Ontology biological process

Genes (9):
- CG4364 (uncharacterized protein)
- CG5033 (uncharacterized protein)
- CG6724 (uncharacterized protein)
- CG8414 (uncharacterized protein)
- CG8939 (uncharacterized protein)
- Non3 (Novel nucleolar protein 3)
- RpL35 (Ribosomal protein L35)
- RpL7 (Ribosomal protein L7)
- RpL7-like (Ribosomal protein L7-like)
